Phenotype: chemical compound accumulation: increased (beta-D-glucan)
Species: Candida albicans SC5314
Database: Candida Genome Database phenotype annotations
Parent terms: is a chemical compound accumulation: increased

Genes whose perturbation gives this phenotype (2):
- CEK1 (mitogen-activated serine/threonine-protein kinase): null, homozygous diploid, classical genetics, increased beta-glucan exposure on the cell wall surface PMID:20100861
- HST7 (mitogen-activated protein kinase kinase): null, homozygous diploid, classical genetics, increased beta-glucan exposure on the cell wall surface PMID:20100861
